# protein localization to cell cortex of cell tip

Organism: Candida dubliniensis CD36
Source: Gene Ontology annotations
Aspect: biological process
Evidence codes: IEA electronic annotation

A process in which a protein is transported to, or maintained in, the cell cortex of the cell tip.

Genes annotated directly (2):
- MYO2 (myosin 2): acts upstream of or within, IEA
- YPT31 (Rab family GTPase): acts upstream of or within, IEA

Identifier: GO:1990896
Parent terms: is a protein localization to cell cortex; is a protein localization to cell tip
